Transcription factor: CEBPZ (CCAAT enhancer binding protein zeta)
Species: Homo sapiens
Database: ChEA3 tissue library, ovary
Content: genes co-expressed with the factor in samples of this tissue

Co-expressed genes (300):
OBI1, U2SURP, LIN9, SMC4, SMC3, MMADHC, SKA3, NIFK, CKAP2, KIF20B, KIF18A, RIOX2, NUF2, COPB1, CPSF3, HSPH1, MIS18BP1, SRFBP1, RP11-564D11.3, CSE1L, ATG3, HMMR, MTDH, MSH2, FBXO5,
SASS6, NUP58, RPL7, EIF3E, MND1, HAT1, BORA, PARPBP, LEO1, RPF2, CTD-2021K4.1, CENPE, CENPF, ZNF280C, MTERF3, LRRCC1, GTF2H2C_2, NOL8, ZDHHC6, CCDC59, ASPM, SMC2, STIL, CEP170, TOP2B,
METTL18, DDX1, NUP107, WDR43, SSB, SEPTIN7, AHCTF1, CCDC18, WDR75, KIF2A, WDHD1, SRSF10, JMJD1C, KIF11, PDCD10, THOC2, ST13, BRCA2, DIS3, VAMP7, RB1, CEP55, COA6, YES1, TPR,
TBK1, KIF14, TOP2A, SMARCAD1, PHF6, PPIL4, THOC1, PDCD6IP, ASF1A, MAP7D3, CCNE2, TAF5, RP11-15J10.1, RP11-111K18.1, FBXO30, API5, PPID, SGO1, TGS1, MRPS22, BMS1P12, ABCE1, RPAP3, HTATSF1, XRCC4,
TTC27, FOXN2, TRAPPC13, ATAD2, CWC22, CPAP, GOLGA4, TCEAL8, ACADM, ANLN, ARHGAP11A, NMD3, UACA, AQR, POLE2, PLCB4, EIF5A2, TTK, SAAL1, DDX46, HSPD1, LARS1, YAE1, RARS1, RP13-228J13.5,
YWHAZ, FASTKD2, NUDCD1, RBL1, USPL1, DDIAS, CHD1, CLSPN, ASCC3, GGH, RMP64, QSER1, WBP4, CDK7, ZNF92, LTV1, ZNF35, MRPL35, RANBP2, CEP295, EIF3A, TPP2, ZBTB33, ERBIN, KNL1,
ARCN1, PAPOLA, NCAPG, ASNSD1, TADA1, NKRF, KIF15, NUP153, ADPRM, MED31, ZC3H7A, TRMT10C, FANCL, DNAJC21, PBX3, KPNA3, C8orf88, MTBP, KTN1, HMGB1, SNX16, RP11-756A22.7, DNAJC2, RUMY4, RAD50,
EPRS1, PSMG2, SBNO1, SACS, ESD, TOPBP1, ARL13B, INTS7, TCP1, ZMYM5, TFB2M, SNX5, MRPL1, GLMN, SLMAP, ZNF143, C5orf34, UTP15, LSM12P1, BTF3L4P2, ERCC6L, PTPN12, RBM27, LRPPRC, RAP1A,
RAD51AP1, FASTKD1, DPM1, OTUD6B, HPF1, CUL3, RFC3, PPHLN1, NAF1, SETD9, ZBTB6, RP11-955H22.2, HSPA4, FARSB, ROCK2, OSGEPL1, MANEA, SUZ12, SUMO2, CEP152, TRMT5, MRPL39, C18ORF21, TFG, LYSMD3,
HMGB2, EEF1AKMT2, LARP4, NEDD1, AP3M1, ATRX, WDR36, B4GALT6, NOP58, METAP2, DIMT1, DEPDC1B, CDC27, NPIPA3, GPATCH11, EEF1B2, ROCK1, SNX4, ACTL6A, IPO11, PDSS1, TFAM, MLH1, CACYBP, CIBAR1,
ZMYM1, HAUS6, SBDS, UBLCP1, MYNN, WDR89, TDP1, NOC3L, YIPF5, NUP54, MASTL, DCLRE1A, ORMDL1, AASDH, ESCO2, SCLT1, IL1RAPL1, GTF3C3, PNRC2, ZNHIT6, MIS12, CWC27, TRMT61B, PKN2, DCAF13,
ZC3H15, TRAJ22, RP11-578C11.2, DHX15, TERF1, NT5C3A, DLGAP5, KIF3A, LRRC40, MBD4, DDX50, AP3B1, LIM2, RNF138, RFC4, SRP72, NDC1, ZFC3H1, TRMT13, RPS13, RAD17, ALG6, ORC3, MFF, XPA
